Organism: Caenorhabditis elegans
Source: WormBase phenotype annotations (part 2 of 2)
Further genes annotated only to more specific terms: 446

Genes whose perturbation gives this phenotype, continued:
- lin-66: (RNAi) WBPaper00029258
- linc-109: (RNAi) WBPaper00029258
- lir-1: (RNAi) WBPaper00005654; (RNAi) WBPaper00024497; (RNAi) WBPaper00029258
- lit-1 (Serine/threonine kinase NLK): (RNAi) WBPaper00024497
- lmn-1: (RNAi) WBPaper00004402
- lpd-2 (LiPid Depleted): (RNAi) WBPaper00004651; (RNAi) WBPaper00006395
- lpd-6: (RNAi) WBPaper00004651
- lpd-9: (RNAi) WBPaper00004651
- lpr-3: (RNAi) WBPaper00005654; (RNAi) WBPaper00024497
- lpr-5: (RNAi) WBPaper00006395
- lron-9: (RNAi) WBPaper00029258
- lrp-1: (RNAi) WBPaper00004651; (RNAi) WBPaper00006395
- lsm-6: (RNAi) WBPaper00005654
- lsy-22: (allele) WBPaper00030973; (RNAi) WBPaper00004402; (RNAi) WBPaper00006395; 1 more
- M03A1.13: (allele) WBPaper00031951
- M03C11.3: (RNAi) WBPaper00027634
- M106.6: (RNAi) WBPaper00024497
- M117.3: (RNAi) WBPaper00026667
- M57.2: (RNAi) WBPaper00006395; (RNAi) WBPaper00030935
- mab-9: (allele) WB:WBVar00143856
- mag-1: (RNAi) WBPaper00029258
- mal-4: (allele) WB:WBVar00241244
- mam-1: (RNAi) WBPaper00024497
- marc-2: (RNAi) WBPaper00005654
- mat-1: (RNAi) WBPaper00029258
- mat-3: (RNAi) WBPaper00026667
- math-33: (allele) WBPaper00041782; (RNAi) WBPaper00035946
- mcd-1: (RNAi) WBPaper00029258
- mcm-3AP: (RNAi) WBPaper00005654
- mdf-2: (allele) WB:WBVar00241258
- mdt-1.2: (RNAi) WBPaper00042082
- mdt-10: (RNAi) WBPaper00029258; (RNAi) WBPaper00003858; (RNAi) WBPaper00042082
- mdt-15: (RNAi) WBPaper00065288
- mdt-6: (RNAi) WBPaper00003858
- mdt-8: (RNAi) WBPaper00042082
- mec-7: (RNAi) WBPaper00029258
- mep-1: (RNAi) WBPaper00005338; (RNAi) WBPaper00005194
- mes-1: (RNAi) WBPaper00027756
- mes-6: (RNAi) WBPaper00005654
- mig-6: (RNAi) WBPaper00024497
- mir-1830: (RNAi) WBPaper00029258
- mir-1832.1: (RNAi) WBPaper00003988
- mir-8205: (RNAi) WBPaper00029258
- miro-1: (RNAi) WBPaper00026667
- mix-1 (Mitotic chromosome and X-chromosome-associated protein mix-1): (RNAi) WBPaper00024497
- miz-1: (RNAi) WBPaper00024497
- mlc-4: (allele) WBPaper00003624
- mlt-2: (RNAi) WBPaper00029258
- mlt-3: (RNAi) WBPaper00005654; (RNAi) WBPaper00006395
- mlt-7: (RNAi) WBPaper00004651; (RNAi) WBPaper00006395; (RNAi) WBPaper00024497
- mlt-8: (RNAi) WBPaper00005654
- mlt-9: (RNAi) WBPaper00029258
- mnp-1 (Matrix non-peptidase homolog 1): (RNAi) WBPaper00029258
- mog-1: (RNAi) WBPaper00005654
- mog-4: (RNAi) WBPaper00024497
- mom-2: (RNAi) WBPaper00027756
- mom-5: (RNAi) WBPaper00027756
- mpk-1: (RNAi) WBPaper00024497; (RNAi) WBPaper00026667
- mrp-5: (RNAi) WBPaper00026667
- mrpl-41: (RNAi) WBPaper00004651
- mrps-17: (RNAi) WBPaper00024497
- mrps-22: (RNAi) WBPaper00005654
- mrps-35: (RNAi) WBPaper00029258
- mtm-3: (RNAi) WBPaper00027756
- mua-3: (RNAi) WBPaper00004651; (RNAi) WBPaper00006395
- mua-6: (RNAi) WBPaper00004761; (RNAi) WBPaper00005654; (RNAi) WBPaper00006395; 1 more
- mum-1: (allele) WB:WBVar00241240
- mum-2: (allele) WB:WBVar00241241
- mum-3: (allele) WB:WBVar00241250
- myo-1: (RNAi) WBPaper00026667
- myrf-1: (allele) WBPaper00051143
- mys-1: (RNAi) WBPaper00027756
- nap-1: (RNAi) WBPaper00027756
- ncbp-1: (RNAi) WBPaper00004402; (RNAi) WBPaper00006395
- nck-1: (allele) WBPaper00038275
- ndk-1: (RNAi) WBPaper00029258
- nduf-11: (RNAi) WBPaper00005654
- neg-1: (RNAi) WBPaper00005654
- nekl-2: (RNAi) WBPaper00004402; (RNAi) WBPaper00027756
- nemp-1 (Nuclear envelope integral membrane protein): (RNAi) WBPaper00026667
- nemt-1 (Methyltransferase type 11 domain-containing protein): (RNAi) WBPaper00006395; (RNAi) WBPaper00027756
- nhr-23: (RNAi) WBPaper00004402; (RNAi) WBPaper00004742; (RNAi) WBPaper00024497
- nhr-247: (RNAi) WBPaper00005654
- nhr-25: (RNAi) WBPaper00006395; (RNAi) WBPaper00024419
- nhr-49 (NR LBD domain-containing protein;Nuclear hormone receptor family member nhr-49): (RNAi) WBPaper00027756
- nhr-6: (RNAi) WBPaper00027756
- nhr-66: (RNAi) WBPaper00027756
- nhr-67: (allele) WBPaper00035106
- nhr-8 (Nuclear hormone receptor family member nhr-8): (RNAi) WBPaper00027756
- nipi-3 (Protein nipi-3): (allele) WBPaper00050514
- nlr-1: (allele) WB:WBVar00250996
- nmt-1: (allele) WBPaper00045694; (RNAi) WBPaper00024497
- noah-1: (RNAi) WBPaper00004651; (RNAi) WBPaper00004402
- noah-2: (RNAi) WBPaper00024497
- nol-56: (RNAi) WBPaper00004769
- nono-1: (RNAi) WBPaper00024497
- npax-3: (allele) WB:WBVar00251586
- npp-1: (RNAi) WBPaper00006202
- npp-10: (RNAi) WBPaper00006202
- npp-11: (RNAi) WBPaper00006202
- npp-20: (RNAi) WBPaper00005654; (RNAi) WBPaper00006202
- npp-6: (RNAi) WBPaper00026667; (RNAi) WBPaper00006202
- npp-8 (Nucleoporin Nup133/Nup155-like C-terminal domain-containing protein;Nucleoporin Nup133/Nup155-like N-terminal domain-containing protein;Nucleoporin_N domain-containing protein): (RNAi) WBPaper00006202
- nsf-1: (RNAi) WBPaper00004651; (RNAi) WBPaper00004402
- nst-1: (RNAi) WBPaper00005654; (RNAi) WBPaper00036429
- nstp-10 (GDP-fucose transporter;Sugar phosphate transporter domain-containing protein): (RNAi) WBPaper00006395; (RNAi) WBPaper00027756
- nstp-3: (RNAi) WBPaper00005654; (RNAi) WBPaper00029258
- ntl-3: (RNAi) WBPaper00029258
- nxt-1: (RNAi) WBPaper00024497
- odd-2: (RNAi) WBPaper00029258
- ogdh-1: (RNAi) WBPaper00026667
- orc-1: (RNAi) WBPaper00029258
- orc-5: (RNAi) WBPaper00024497
- osr-1 (TPR_REGION domain-containing protein): (RNAi) WBPaper00006395
- ost-1: (RNAi) WBPaper00003285
- ostb-1: (RNAi) WBPaper00005654
- ostd-1: (RNAi) WBPaper00004402; (RNAi) WBPaper00006395
- paa-1: (allele) WBPaper00038325; (RNAi) WBPaper00024497
- paf-2 (Platelet-activating factor acetylhydrolase homolog 2): (RNAi) WBPaper00024453
- pafo-1: (RNAi) WBPaper00005654; (RNAi) WBPaper00006395
- paic-1: (RNAi) WBPaper00029258
- pak-1: (RNAi) WBPaper00035946
- pan-1: (RNAi) WBPaper00005654
- pap-1: (RNAi) WBPaper00005654; (RNAi) WBPaper00029258
- par-2: (allele) WBPaper00001032
- par-3 (PDZ domain-containing protein;Partitioning defective protein 3): (allele) WBPaper00001032; (RNAi) WBPaper00026667
- par-4: (allele) WBPaper00001032
- par-5: (RNAi) WBPaper00026667
- par-6: (RNAi) WBPaper00029258
- pars-1: (RNAi) WBPaper00024497
- pas-2: (RNAi) WBPaper00024497
- pas-4: (RNAi) WBPaper00004402; (RNAi) WBPaper00024497
- pas-5: (RNAi) WBPaper00004402; (RNAi) WBPaper00024497
- pas-6 (Proteasome subunit alpha type-1): (RNAi) WBPaper00006395
- pas-7: (RNAi) WBPaper00024497
- pat-10: (RNAi) WBPaper00006395
- pat-12: (RNAi) WBPaper00024497
- pat-2: (RNAi) WBPaper00024497
- pat-4: (RNAi) WBPaper00005654; (RNAi) WBPaper00006395; (RNAi) WBPaper00024497; 1 more
- pat-6: (RNAi) WBPaper00006395; (RNAi) WBPaper00026667
- pat-9: (RNAi) WBPaper00005654; (RNAi) WBPaper00006395
- patr-1: (RNAi) WBPaper00005654
- pax-3: (RNAi) WBPaper00035946
- paxt-1: (allele) WBPaper00044759
- pbo-1: (RNAi) WBPaper00026667
- pbrm-1: (RNAi) WBPaper00006395; (RNAi) WBPaper00027756
- pbs-2: (RNAi) WBPaper00024497
- pbs-3: (RNAi) WBPaper00024497
- pbs-6: (RNAi) WBPaper00024497
- pbs-7: (RNAi) WBPaper00024497; (RNAi) WBPaper00029258
- pcf-11 (CID domain-containing protein;Polyadenylation and cleavage factor homolog 11): (RNAi) WBPaper00024497
- pck-1: (RNAi) WBPaper00041315
- pdcd-2: (RNAi) WBPaper00004651
- pdi-2: (RNAi) WBPaper00006395
- pdi-6: (allele) WBPaper00044826
- pfd-2: (RNAi) WBPaper00005654
- pfd-5: (RNAi) WBPaper00024497
- pgm-2: (RNAi) WBPaper00005654
- pha-4: (RNAi) WBPaper00005654; (RNAi) WBPaper00006395; (RNAi) WBPaper00029258; 1 more
- phf-15: (RNAi) WBPaper00027634
- phf-5: (RNAi) WBPaper00005466
- phm-2: (allele) WBPaper00038523
- pig-1: (RNAi) WBPaper00035946
- pigb-1 (Mannosyltransferase): (RNAi) WBPaper00024497
- pigv-1 (GPI mannosyltransferase pigv-1): (allele) WB:WBVar00241242
- plk-1: (RNAi) WBPaper00005654
- plrg-1: (RNAi) WBPaper00024497
- pod-2: (RNAi) WBPaper00037955
- pold-1: (RNAi) WBPaper00005486
- polq-1: (allele) WBPaper00002978
- ppfr-4: (RNAi) WBPaper00029258
- pph-2: (RNAi) WBPaper00024497
- pph-4.2: (RNAi) WBPaper00005225
- pqn-59: (RNAi) WBPaper00006395
- pqn-83: (RNAi) WBPaper00024497
- pri-1: (RNAi) WBPaper00029258
- pros-1: (RNAi) WBPaper00005654; (RNAi) WBPaper00006395
- prp-8: (allele) WBPaper00032287
- prpf-4: (allele) WB:WBVar00146510
- pry-1: (RNAi) WBPaper00029258
- psf-1: (RNAi) WBPaper00005654
- pst-1: (allele) WBPaper00035477; (allele) WB:WBVar00242077
- ptc-3: (RNAi) WBPaper00005654; (RNAi) WBPaper00006395
- ptr-2: (allele) WBPaper00003985
- ptr-4: (RNAi) WBPaper00005654
- pxn-2: (allele) WBPaper00037647; (RNAi) WBPaper00037647
- pyk-1: (RNAi) WBPaper00041315
- pyp-1: (RNAi) WBPaper00024497
- pyr-1: (RNAi) WBPaper00005654
- R03G5.6: (RNAi) WBPaper00036008
- R07E5.19: (RNAi) WBPaper00004651
- R07E5.7: (RNAi) WBPaper00006395
- R10D12.10: (RNAi) WBPaper00006395
- R12E2.17: (RNAi) WBPaper00006395; (RNAi) WBPaper00024497
- R13.9: (allele) WB:WBVar00251586
- R53.4: (RNAi) WBPaper00006488
- rab-1 (RAB family): (RNAi) WBPaper00024497; (RNAi) WBPaper00006488; (RNAi) WBPaper00030935
- rab-11.1: (allele) WB:WBVar00251008; (RNAi) WBPaper00024497
- rab-18: (RNAi) WBPaper00030935
- rab-5: (RNAi) WBPaper00004402; (RNAi) WBPaper00024497; (RNAi) WBPaper00026667; 1 more
- rack-1: (RNAi) WBPaper00026667
- ran-1: (RNAi) WBPaper00005654
- ran-3: (RNAi) WBPaper00024497
- rbd-1: (RNAi) WBPaper00006395; (RNAi) WBPaper00006468
- rbm-22: (RNAi) WBPaper00029258
- rbm-39: (RNAi) WBPaper00029258
- rbx-1: (RNAi) WBPaper00029258
- ref-2: (allele) WBPaper00033076; (RNAi) WBPaper00033076
- rfp-1: (RNAi) WBPaper00029258
- rho-1: (RNAi) WBPaper00026850
- rike-1 (RING-type domain-containing protein): (RNAi) WBPaper00006395; (RNAi) WBPaper00024497; (RNAi) WBPaper00029085
- riok-1: (RNAi) WBPaper00024497
- rme-8: (RNAi) WBPaper00006395; (RNAi) WBPaper00004509
- rml-4: (RNAi) WBPaper00006395
- rnh-1.0: (RNAi) WBPaper00026641
- rnp-5: (RNAi) WBPaper00027135
- rnp-6: (RNAi) WBPaper00024497
- rnr-1: (RNAi) WBPaper00029258
- rpac-40: (RNAi) WBPaper00004651
- rpb-2: (RNAi) WBPaper00005654
- rpc-1: (RNAi) WBPaper00024497
- rpc-2: (RNAi) WBPaper00004769
- rpl-11.2: (RNAi) WBPaper00024497
- rpl-12: (RNAi) WBPaper00024497
- rpl-15: (RNAi) WBPaper00024497
- rpl-18A: (RNAi) WBPaper00006395
- rpl-19: (RNAi) WBPaper00024497
- rpl-30: (RNAi) WBPaper00029258
- rpl-31: (RNAi) WBPaper00024497
- rpn-11: (RNAi) WBPaper00024497
- rpn-2: (RNAi) WBPaper00024497
- rpn-3 (26S proteasome non-ATPase regulatory subunit 3): (RNAi) WBPaper00024497
- rpn-6.1: (RNAi) WBPaper00005654; (RNAi) WBPaper00029258
- rpn-7: (RNAi) WBPaper00024497
- rpn-8 (26S proteasome non-ATPase regulatory subunit 7): (RNAi) WBPaper00006395; (RNAi) WBPaper00024497
- rpoa-2: (RNAi) WBPaper00006395
- rps-12: (RNAi) WBPaper00029258
- rps-15: (RNAi) WBPaper00006395; (RNAi) WBPaper00024497
- rps-17: (RNAi) WBPaper00029258
- rps-20: (RNAi) WBPaper00024497
- rps-26: (RNAi) WBPaper00004402
- rps-29: (RNAi) WBPaper00027135
- rps-3: (RNAi) WBPaper00024497
- rps-6: (RNAi) WBPaper00024497
- rps-7: (RNAi) WBPaper00024497
- rps-9: (RNAi) WBPaper00024497
- rpt-1: (RNAi) WBPaper00024497
- rpt-3: (RNAi) WBPaper00024497; (RNAi) WBPaper00026667
- rpt-4 (putative 26S proteasome regulatory subunit 10B): (RNAi) WBPaper00024497
- rpt-5: (RNAi) WBPaper00024497
- rsa-1: (RNAi) WBPaper00006395
- rsks-1 (Ribosomal protein S6 kinase beta): (RNAi) WBPaper00024497
- rsp-1: (RNAi) WBPaper00005023
- rsp-2: (RNAi) WBPaper00005023
- rsp-6: (RNAi) WBPaper00005023
- rsp-7: (RNAi) WBPaper00005654
- rsp-8 (RNA-binding protein;RRM domain-containing protein): (RNAi) WBPaper00003988
- rsr-1: (RNAi) WBPaper00005023
- rsr-2: (RNAi) WBPaper00005023
- rtfo-1: (RNAi) WBPaper00005654; (RNAi) WBPaper00006395
- sacm-1L: (RNAi) WBPaper00053879
- sams-3: (RNAi) WBPaper00027634
- sand-1 (Vacuolar fusion protein MON1 homolog): (allele) WBPaper00028972
- sbp-1: (RNAi) WBPaper00029258
- sca-1: (RNAi) WBPaper00024497; (RNAi) WBPaper00004551
- scc-3: (RNAi) WBPaper00024497
- sdc-2: (RNAi) WBPaper00004651; (RNAi) WBPaper00005654; (RNAi) WBPaper00027756
- sdz-24: (RNAi) WBPaper00024497; (RNAi) WBPaper00029258
- sec-11: (RNAi) WBPaper00024497
- sec-12: (RNAi) WBPaper00024497
- sec-23: (RNAi) WBPaper00024497
- sec-24.1: (RNAi) WBPaper00024497
- sec-24.2: (RNAi) WBPaper00005654
- sec-5: (allele) WBPaper00045983
- sec-6 (Exocyst complex component 3): (RNAi) WBPaper00006395; (RNAi) WBPaper00060632
- sec-8: (RNAi) WBPaper00029258
- sek-1: (RNAi) WBPaper00036008
- sel-8: (RNAi) WBPaper00006395
- sem-5 (Sex muscle abnormal protein 5): (RNAi) WBPaper00006395; (RNAi) WBPaper00027756
- sep-1 (Separin homolog sep-1): (allele) WBPaper00040142
- set-1: (allele) WBPaper00030864; (RNAi) WBPaper00005654
- set-16: (allele) WBPaper00030864; (RNAi) WBPaper00027756
- sex-1: (RNAi) WBPaper00005654; (RNAi) WBPaper00024497; (RNAi) WBPaper00029258
- sft-4: (RNAi) WBPaper00054186
- sftb-1: (RNAi) WBPaper00029258
- skn-1: (allele) WBPaper00001521; (RNAi) WBPaper00029258
- skr-1: (allele) WBPaper00032114; (RNAi) WBPaper00029258
- smap-1: (RNAi) WBPaper00026667
- smgl-1: (RNAi) WBPaper00006395
- smgl-2: (RNAi) WBPaper00005654
- smi-1: (RNAi) WBPaper00028478
- smn-1: (RNAi) WBPaper00024497; (RNAi) WBPaper00028478
- snap-1: (RNAi) WBPaper00024497
- snfc-5: (RNAi) WBPaper00024497
- snpc-3.4: (RNAi) WBPaper00029258
- snpc-4: (RNAi) WBPaper00024497
- snr-5: (RNAi) WBPaper00006395
- snr-7: (RNAi) WBPaper00024497
- snrp-200: (RNAi) WBPaper00029258
- snu-13: (RNAi) WBPaper00005654; (RNAi) WBPaper00004769
- soc-2: (RNAi) WBPaper00005344
- sop-3: (RNAi) WBPaper00027756
- sor-1: (RNAi) WBPaper00004651
- sox-2: (RNAi) WBPaper00027756
- spc-1: (RNAi) WBPaper00006395; (RNAi) WBPaper00026667
- spcs-1: (RNAi) WBPaper00006395
- spcs-2: (RNAi) WBPaper00005654; (RNAi) WBPaper00006395; (RNAi) WBPaper00024497
- spcs-3: (RNAi) WBPaper00005654; (RNAi) WBPaper00024497
- spg-7: (allele) WBPaper00003985
- spk-1: (RNAi) WBPaper00024497
- sptf-1: (allele) WB:WBVar00249812
- sptf-3: (RNAi) WBPaper00043906
- sptl-1: (RNAi) WBPaper00005654
- spv-1: (RNAi) WBPaper00005654
- sqt-3: (RNAi) WBPaper00004651
- srg-69 (Serpentine receptor class gamma-69): (RNAi) WBPaper00006395
- srpa-68: (RNAi) WBPaper00029258
- srpa-72: (RNAi) WBPaper00005654; (RNAi) WBPaper00006395
- stc-1: (RNAi) WBPaper00005654
- stl-1: (RNAi) WBPaper00029258
- stn-1 (Syntrophin-1): (RNAi) WBPaper00006395
- subs-4: (RNAi) WBPaper00024497; (RNAi) WBPaper00029258
- sumv-2: (RNAi) WBPaper00027634
- suox-1: (allele) WBPaper00056452
- sup-35: (RNAi) WBPaper00029258
- sur-2: (allele) WB:WBVar00088298; (allele) WB:WBVar00088301; (allele) WB:WBVar00088309; 2 more
- sur-6: (RNAi) WBPaper00004402
- sws-1: (RNAi) WBPaper00029258
- swsn-1: (RNAi) WBPaper00029258
- swsn-3: (RNAi) WBPaper00006395; (RNAi) WBPaper00027756
- swsn-7: (RNAi) WBPaper00005654
- swsn-9: (RNAi) WBPaper00027756
- syd-9 (Zinc finger protein syd-9): (RNAi) WBPaper00024497
- syf-1: (RNAi) WBPaper00024497
- syf-2: (RNAi) WBPaper00029258
- syx-5: (RNAi) WBPaper00024497; (RNAi) WBPaper00029258
- T07E3.3: (RNAi) WBPaper00027634
- T19A5.3: (RNAi) WBPaper00024497
- T19B10.2: (RNAi) WBPaper00029258
- T23D8.3 (Protein LTV1 homolog): (RNAi) WBPaper00006395; (RNAi) WBPaper00024497
- T23G5.7: (RNAi) WBPaper00029258
- T24H7.8: (RNAi) WBPaper00029258
- T25B9.9: (RNAi) WBPaper00024497
- T27C4.7: (RNAi) WBPaper00029258
- T28D6.5: (RNAi) WBPaper00029258
- T28D6.6: (RNAi) WBPaper00029258
- taf-4: (RNAi) WBPaper00006395
- taf-5: (RNAi) WBPaper00026667
- tag-267: (RNAi) WBPaper00006395
- tag-297: (RNAi) WBPaper00006395
- tag-335: (RNAi) WBPaper00005654
- tam-1: (RNAi) WBPaper00029058
- tars-1: (RNAi) WBPaper00004769
- tat-4: (RNAi) WBPaper00029258
- tba-2: (RNAi) WBPaper00024497
- tbb-2: (RNAi) WBPaper00024497
- tbx-2: (allele) WBPaper00042274
- tbx-8: (RNAi) WBPaper00024194
- tbx-9: (RNAi) WBPaper00024194
- tfg-1: (RNAi) WBPaper00004402; (RNAi) WBPaper00024497
- tgs-1: (RNAi) WBPaper00004402
- tir-1: (RNAi) WBPaper00029258
- tln-1 (FERM domain-containing protein;I/LWEQ domain-containing protein;Talin central domain-containing protein): (RNAi) WBPaper00006395
- tmem-131: (RNAi) WBPaper00027135
- tni-3: (RNAi) WBPaper00024497
- toe-1: (RNAi) WBPaper00005654; (RNAi) WBPaper00036429
- top-1: (RNAi) WBPaper00006395
- tpst-1: (RNAi) WBPaper00024673; (RNAi) WBPaper00029258
- tpxl-1: (RNAi) WBPaper00004402
- trr-1: (RNAi) WBPaper00013412; (RNAi) WBPaper00027756
- try-12: (RNAi) WBPaper00029258
- tsg-101: (RNAi) WBPaper00026641
- ttc-4: (RNAi) WBPaper00005654; (RNAi) WBPaper00024497
- ttr-14: (RNAi) WBPaper00024497
- uaf-1: (RNAi) WBPaper00024497; (RNAi) WBPaper00029258; (RNAi) WBPaper00030935
- uba-1: (allele) WBPaper00032030
- ubc-1: (RNAi) WBPaper00024497; (RNAi) WBPaper00029258
- ubc-9: (RNAi) WBPaper00029058
- ubq-1: (RNAi) WBPaper00024497
- ufd-1: (RNAi) WBPaper00005654; (RNAi) WBPaper00006395
- unc-101 (AP-1 complex subunit mu-1-I;MHD domain-containing protein): (allele) WBPaper00001868; (RNAi) WBPaper00004278
- unc-108: (RNAi) WBPaper00030935
- unc-112 (Protein unc-112): (RNAi) WBPaper00024497
- unc-13: (allele) WBPaper00032269
- unc-15: (RNAi) WBPaper00024497
- unc-22 (Twitchin;non-specific serine/threonine protein kinase): (allele) WB:WBVar00241801
- unc-30: (allele) WBPaper00046510
- unc-32: (RNAi) WBPaper00036008
- unc-37: (allele) WBPaper00030973; (RNAi) WBPaper00024497
- unc-39: (RNAi) WBPaper00024327
- unc-52: (RNAi) WBPaper00024497; (RNAi) WBPaper00035946
- unc-59: (RNAi) WBPaper00029258
- unc-60: (RNAi) WBPaper00005797
- unc-62: (RNAi) WBPaper00005629
- unc-70: (allele) WB:WBVar00241722; (allele) WB:WBVar00242019; (allele) WB:WBVar00242179
- unc-78: (RNAi) WBPaper00026667
- unc-97: (RNAi) WBPaper00005654; (RNAi) WBPaper00024497; (RNAi) WBPaper00046120
- utp-11 (putative U3 small nucleolar RNA-associated protein 11): (RNAi) WBPaper00006395
- utp-14: (RNAi) WBPaper00004651
- vab-1: (allele) WBPaper00031951
- vab-10: (RNAi) WBPaper00004402; (RNAi) WBPaper00004769; (RNAi) WBPaper00006395
- vab-2: (allele) WBPaper00003843
- vab-3: (allele) WBPaper00026796; (allele) WB:WBVar00143804
- vha-1: (RNAi) WBPaper00024497
- vha-10: (RNAi) WBPaper00004402
- vha-11: (RNAi) WBPaper00006395; (RNAi) WBPaper00024497
- vha-12: (RNAi) WBPaper00005654; (RNAi) WBPaper00036008
- vha-15: (RNAi) WBPaper00005654
- vha-16 (V-type proton ATPase subunit): (RNAi) WBPaper00024497
- vha-17: (RNAi) WBPaper00006395
- vha-19: (RNAi) WBPaper00024497
- vha-20: (RNAi) WBPaper00006395
- vha-3: (RNAi) WBPaper00006395; (RNAi) WBPaper00024497
- vha-4: (RNAi) WBPaper00005654; (RNAi) WBPaper00024497
- vha-5: (RNAi) WBPaper00006395
- vha-6: (RNAi) WBPaper00005654
- vha-8: (allele) WBPaper00027625; (RNAi) WBPaper00024497; (RNAi) WBPaper00006007
- vha-9: (RNAi) WBPaper00024497
- vhp-1: (allele) WB:WBVar00088250; (RNAi) WBPaper00029258; (RNAi) WBPaper00036008
- VM106R.1: (RNAi) WBPaper00024497
- vpr-1: (allele) WBPaper00031951
- vps-11: (RNAi) WBPaper00005654; (RNAi) WBPaper00028972
- vps-16 (Vacuolar protein sorting-associated protein 16 homolog): (RNAi) WBPaper00029258
- vps-20: (RNAi) WBPaper00026667
- vps-24: (RNAi) WBPaper00005654; (RNAi) WBPaper00026641
- vps-32.1: (RNAi) WBPaper00005654
- vps-36: (RNAi) WBPaper00026641
- vps-4: (RNAi) WBPaper00004402; (RNAi) WBPaper00006395; (RNAi) WBPaper00026667; 1 more
- vps-45: (allele) WB:WBVar00249300
- W02D3.4: (RNAi) WBPaper00024497
- W04A8.1: (RNAi) WBPaper00024497
- W04C9.5: (RNAi) WBPaper00024497
- W05F2.4: (RNAi) WBPaper00029258
- wbp-11: (RNAi) WBPaper00004651
- wht-3: (RNAi) WBPaper00029258
- wnk-1: (allele) WBPaper00031261
- wts-1: (RNAi) WBPaper00034726
- xpo-1: (RNAi) WBPaper00005654
- xrn-2: (RNAi) WBPaper00005654; (RNAi) WBPaper00006395; (RNAi) WBPaper00024497
- Y38A10A.2: (RNAi) WBPaper00004651
- Y39E4B.13: (RNAi) WBPaper00024497
- Y46G5A.t1: (RNAi) WBPaper00029258
- Y48B6A.13: (RNAi) WBPaper00029258
- Y48B6A.25: (RNAi) WBPaper00024497
- Y52B11A.10: (RNAi) WBPaper00004651
- Y57A10A.27: (RNAi) WBPaper00004651
- Y57E12AL.6: (RNAi) WBPaper00024497
- Y57G11C.31: (RNAi) WBPaper00006395
- Y62F5A.11: (RNAi) WBPaper00042082
- Y62F5A.12: (RNAi) WBPaper00042082
- Y67D2.2: (RNAi) WBPaper00004651
- Y71H2AL.2: (RNAi) WBPaper00026667
- Y75B8A.7: (RNAi) WBPaper00006395
- Y79H2A.3: (RNAi) WBPaper00006395
- Y87G2A.1: (RNAi) WBPaper00029258
- Y92C3B.4: (RNAi) WBPaper00024497; (RNAi) WBPaper00029258
- yju-2: (RNAi) WBPaper00029258
- zfh-2 (Zinc Finger and Homeobox;Zinc finger homeobox protein 4;Zinc finger protein): (RNAi) WBPaper00006395
- zfp-1: (RNAi) WBPaper00027634
- ZK1127.3: (RNAi) WBPaper00027634
- ZK1127.5: (RNAi) WBPaper00005654
- ZK1240.1: (RNAi) WBPaper00005654
- ZK1248.11: (RNAi) WBPaper00029258
- ZK899.2: (RNAi) WBPaper00006395
- ZK909.7: (allele) WBPaper00041364

Phenotype: larval lethal
The animal dies at any time between hatching and onset to adulthood.
Identifier: WBPhenotype:0000054
Parent terms: is a lethal
Child terms with annotated genes: early larval lethal (403); late larval lethal (133); mid larval lethal (131); rod like larval lethal (18)
